Organism: Homo sapiens
Source: ChIP-Atlas target genes
Method: ChIP-seq peaks within 1 kb of the transcription start site, averaged over public experiments; at most 1,000 genes are listed

Genes ranked by mean peak score (1000):
FOXN3, RHPN1, CHD8, TMEM160, BBX, TRAPPC11, RWDD4, HIBADH, YJU2, FANCF, TMEM45A, PKNOX1, CHD6, CHLSN, ZNF774, RPUSD3, LMTK2, FBH1, ANKRD16, GPR158, PDE6D, COPS7B, ERAP1, ZNF211, AFG2B,
GATM, RAB5C, ERCC2, FHIT, RALGPS1, PDP2, RBM27, PRDM11, MAST4, AK2, NR3C2, TP53BP1, RGS9BP, ANKRD27, TDRKH, SESN1, HLTF, PXMP4, RRBP1, KLHL25, ATG9A, ANKZF1, LINC02210-CRHR1, SFXN3, PDZD7,
FMN1, WFS1, SFXN5, PRRC2B, MED30, GNAZ, DDX19B, AARS1, ITFG2, MRPL37, MPZL1, CYB5R5, FLAD1, PLEKHH2, NRXN2, SPRYD3, MRPL28, PACSIN2, NXT1, TOP2A, ZNF141, MRTFA, ORC2, RAB39A, ZSWIM3,
ACOT8, ZNF654, CGGBP1, TSACC, CCT3, SAP30L, ZNF281, FRMD5, ACTR2, TTBK2, KIF1B, ERI3, ZSWIM1, EPHA7, TRIM32, MPHOSPH8, ASTN2, DAZAP2, RAB40B, RSPH4A, MAFA, MLLT1, BAIAP2, GATAD2B, PDIA6,
CEBPG, TRAFD1, SLC39A3, KANSL1, PMS1, ORMDL1, PGAP2, TMEM218, CIT, SEPHS2, RUVBL1, TOM1L2, DRC3, MEAK7, ZC3H6, ATP5F1B, KANK3, CEP131, RPN2, MROH8, ELMO2, PRC1, ZMYM2, FMNL3, CDR2,
CREBRF, CDK5R2, IP6K1, SIPA1L2, NF2, YPEL2, PPM1K, ZSWIM4, UGP2, ZNF776, TMEM53, ARMH1, ROGDI, TAF7, DNAI3, SRP19, XAB2, SHKBP1, FBXO8, CEP44, HNRNPR, SLC26A2, HRAS, ZNF564, ATF7-NPFF,
ATF7, TMEM161A, ACAP2, OTUB2, NR2C2, RRAGC, TMEM9, TRIM9, GLRX5, FAM222B, AKAP13, OSBPL2, ALKBH5, STPG1, NIPAL3, DIAPH3, RNF20, CHCHD2, HNRNPAB, STARD3NL, MED7, PDXP, ZDHHC13, ZMYM5, TSPAN15,
ZSCAN32, ZNF174, SLFN5, RPLP0, RFX2, HACL1, BTD, TCF3, ESR2, PNKD, AAMP, LIN37, FRYL, POLR3A, CANX, BRPF3, PEF1, STX5, ETV5, CREB3L3, CHPF2, TOP2B, STX7, SCAI, ACYP1,
RMI1, HNRNPK, FKBP5, BNIP3L, RPL36AL, MGAT2, DNAL4, PLIN3, LMAN2, GFPT1, NFATC2IP, SLC46A3, MAPK9, TMCC2, PBX1, KCNAB2, PRDM7, MAF1, CENPA, SMDT1, CYB5A, SLC41A1, CCNG1, TCERG1, GALNT18,
CREB3L2, RAB3A, FKBP8, RNF34, NLK, CCDC137, PCNX3, RAB8A, ARL17B, ARL17A, AP2A1, MXD4, SORT1, MTRFR, RSBN1L, HGH1, MSANTD4, MTMR12, EEA1, PLCL1, TOM1, PSKH1, GRPEL1, NUFIP2, MIEF2,
HSPA2, WBP11, C12orf60, EHBP1, ZNF417, PPP3CA, MEGF9, GNA11, ZNF555, KMT5A, KCTD7, ZNF724, NAXD, COQ7, RTTN, KLF5, DCAF4, GATAD2A, ANKRD54, PPIA, PER2, PPFIBP1, CTTNBP2NL, AMD1, HDAC11,
CYTH2, DNAJC14, TOMM40L, GLCE, RNF6, HAPSTR1, INTS3, USF3, IVNS1ABP, DCTN4, PCF11, PANK2, PADI2, ELAVL2, ALKBH7, OTX1, H2AZ2, PCLAF, DDX11, NUMB, FAAP24, CEP89, ZNF17, STT3A, MLH1,
EPM2AIP1, ZNF200, VPS35, JUP, GTPBP1, ZNF691, RAPGEF2, MAML1, HSPA5, HYCC1, LRP10, NXPE3, NBR1, MACO1, RPL18A, ENO1, PABPN1, LTN1, KDM4B, WBP1L, GTF2A2, CCDC61, TMTC4, PRKACA, TIAM1,
LOC150051, PAFAH2, ANP32A, TRIM35, PTK2B, MTOR, LRCH4, FBXO24, ME2, TXNDC16, ISOC2, GPR137C, SFPQ, DYNLRB1, ZDHHC24, ACTN3, DNAJC27, HERC3, ZNF195, MEX3C, GOLPH3L, DCAF7, BPGM, COPG2, ABHD2,
IGSF9B, GDI2, CCDC102A, HTT, KCTD9, CDCA2, PRKD2, LMBR1L, HBP1, NCK1, ENSA, PCYOX1L, TTLL5, FYN, ERG28, LIX1L, TNIP1, ZNF669, HNRNPLL, CAMTA1, AKTIP, MYH10, HEMK2, BUB3, JPT2,
WHAMM, UBE2C, STARD5, PPP2R5E, YBX1, MARCHF3, PHF20, BCL2L1, FUT8, CCDC91, MROH1, CRLF3, HDAC4, ABCB8, XPO1, BCAS3, HDGFL2, RFWD3, PODNL1, DCAF15, ZNF687, SMARCA2, C22orf39, TECR, DNAJB1,
DPY19L3, BBS12, SSBP3, EFCAB11, ACTR1A, CAND1, SLC25A19, SCAMP2, BBS10, STK11, TNRC6B, NSMCE1, PROSER3, HSPB6, BAZ1B, MRPL34, ABHD8, SP3, RFX1, FAM76A, HNRNPC, OGDH, PWWP2A, HESX1, APPL1,
OTULINL, KAT6B, H2AJ, MBIP, NFE2L1, ZNF14, DROSHA, C5orf22, SLC25A28, TRAF2, DNAJB5, ZRANB3, R3HDM1, DDX49, COPE, PRPF40A, ARL6IP6, FAM161A, SP2, MPRIP, DUSP10, EIF2AK3, MON1B, KBTBD3, DPP3,
AASDHPPT, RUVBL2, GYS1, LETM2, KIAA0513, STARD7, ARL4A, ATP7B, ALG11, ZNF875, ZNF77, UVRAG, ZCCHC14, TBC1D10B, MYL11, IER5L, MEA1, KLHDC3, TLE1, RAB5B, MCU, KATNAL2, PNN, PAX9, ARRDC3,
CCNL2, TUBB4B, USP16, RHOB, GLCCI1, AZIN1, UBP1, PGD, C19orf48P, RPS6KA5, EIF4A1, DGLUCY, PAFAH1B2, RBM4, HINFP, JARID2, USP20, C9orf78, OPA3, TANGO2, GPR108, SLC25A25, NAIF1, MAPK8IP3, CERS6,
RNF13, ARVCF, CHAF1A, EIF5, BICRA, FICD, EFNB2, CNTRL, ZBED5, MIGA2, ZNF92, INPP5B, ZNF443, PRADC1, EVI5L, CCT7, TSPAN31, JPT1, UBFD1, EARS2, SELENOI, HIP1, ADGRF3, HMGCS1, NGDN,
OXR1, GNA12, ZNF138, SLC25A42, COQ8B, ATP5F1E, FOXK2, IFT27, E4F1, CTNNB1, SPAG7, MAP3K3, PC, ZNF823, C3orf18, ZNF670, SHPK, CTNS, STAT3, DEPP1, ZDHHC5, PLAG1, MTF2, CHCHD7, SUN2,
MYH9, IVD, ZNF143, EPB41, SPC24, TYW1B, TESK2, AP5Z1, INIP, AKAP8, SUGP2, ARMC6, PPP1R7, PER3, PASK, ZBTB7A, FZD4, OSBP, DDX39A, ABCA7, FAM111B, TEPSIN, NDUFAF8, RUMY3, CNNM2,
ACTN1, ASPH, STIP1, TYW1, SBDS, SPRY1, SRGAP2, NISCH, MCM3, RUMY1, FKBP3, ZNF430, ZNF799, ZNF709, ZBTB20, ING3, DNM2, MDC1, SLC39A1, CREB3L4, DTX4, ZNF367, MPND, TRIM45, RTRAF,
SRGAP2B, OSBPL3, RUMY4, ZNRF2, CEP152, DCUN1D4, SNX32, ZNF91, PTPN13, MATCAP1, GBF1, VAMP1, GLIS1, HNRNPA0, TPCN1, LUC7L2, DRC10, RNF5, AGPAT1, TCP1, MRPL18, CBLB, SSBP2, SLC15A4, DMWD,
ZBTB8B, NDUFA12, SUFU, RAB11B, RBX1, CIC, ZNF493, LAPTM4A, ZNF680, MAN1A1, SIX3, BMAL1, INTS4, CDH15, ZNF100, NRL, DCAF11, AP3M2, MTFR1, ZNF66, SELENOO, ZNF587, PCP4L1, EIF2B3, EIF4EBP3,
ADRM1, PRR13, G3BP1, ASPM, ATP6V0E2, TMEM60, PHTF2, ZNF44, MCM7, AP4M1, ZBTB25, ZBTB1, NEMP1, PRPF8, ITSN1, CRYZL1, ZNF763, CTPS1, WBP1, ZNF440, RTN4, ZNF101, HEXIM2, GRK6, POLD2,
SUZ12, RBP5, CLSTN3, KMT5C, ANAPC15, MARCHF2, YIF1A, HEY1, HYKK, EPS8L1, DHCR7, DLGAP5, CALM1, PLCG1, FOXJ3, OXSR1, HS3ST3B1, PCDH10, COPZ1, HMGN3, ZNF714, UBE2S, ERICH1, CNTN1, PHF14,
ELAC2, ZSCAN20, ANP32E, TLE4, SP1, KAT7, ZBTB3, FOXO1, SRGAP2C, RUMY2, SP4, ZBTB18, CBX8, ACTR1B, CHD2, GOLIM4, PAF1, ZNF563, ZNF429, ANKHD1-EIF4EBP3, ANKHD1, TPRG1L, COX6B1, RAD51AP2, ZNF491,
SUOX, HNRNPA1, CBX5, TBC1D10A, CDC25A, ZNF700, VIPR1, ARID4A, ZNF253, DAPK3, SLC4A7, WDR89, EPHA4, IL6ST, SPSB3, MZF1, EIF1, PPP2R5A, LSM4, KHSRP, ERV3-1-ZNF117, ERV3-1, ZNF718, ZNF552, ZNF107,
CYP2R1, CDKN1B, ZNF436, CFAP20, COPS3, ENTPD7, MTHFD1, ATP6AP1, PPP6R3, UBTD1, MMS19, MACROD2, NKX3-2, SARNP, ORMDL2, RMI2, ZFYVE21, XRCC3, MBNL2, FAM228B, KMT2D, SNX25, CNOT3, ELAVL1, TDP1,
CNOT6L, TBC1D12, ATP1A3, SPATC1L, DYRK1A, PDPK1, NUP62, IL4I1, ATF5, RGMB, LCORL, UPRT, TMEM170A, PFN4, MBOAT2, PMF1-BGLAP, PMF1, ID2, NUBP1, P4HB, NMT1, DCAKD, KANSL2, TSEN54, CASKIN2,
RAB40C, KREMEN1, ARHGAP19, TSC1, GFI1B, ING1, ORAI3, STIL, MAP2K3, RBL2, ZBTB7B, FAM174C, ENTPD4, SIN3A, PPFIA3, C19orf73, PRMT1, SH2D3C, HPCAL4, ANO10, POLRMT, CSE1L, GUCY1B1, RABGGTA, RND1,
LAMTOR4, SMAD2, NCOA2, ZNF726, ZNF441, PHIP, GET4, CALM2, RPS11, INCENP, LCMT1, WDR81, ZNF878, DENND2C, TRNP1, UBE2B, KDM4A, CDKL3, BTBD10, ASF1B, CD63, RABEP1, RNF139, EPHB3, RELCH,
PIGN, GUK1, GPR137, BAD, KMT5B, SLC35B1, CD320, FAM117A, CCDC88A, WASF3, TEN1, MTHFD2, ACOX1, ZNF442, PPM1B, RBM15, PTEN, KLLN, TRIP4, C10orf143, TRAF7, KDM5A, CCDC77, ERCC1, YWHAZ,
SKA2, PRR11, SECISBP2L, GLIPR1L2, AKAP5, ZNF737, PITX2, SETD5, FAM76B, CEP57, RANGRF, KIAA0232, SWSAP1, HNRNPL, RBMX, SAMTOR, ZNF626, GID4, ATPAF2, ZNF93, PNPLA8, LLGL1, MED25, CLTC, GBA1,
BAMBI, HIF1A, RFT1, PSMB10, EIF4A2, MIA3, TOB2, HOOK1, AMER1, TSPAN4, POLR2L, NOVA1, ZNF69, MEF2D, DRC12, SRGAP1, C19orf25, SLF2, SAMD4B, SPPL3, INPP5A, ZNF775, GET3, COMMD1, PGP,
WTAP, SOD2, COPS7A, PJA2, TGFBR2, COX8A, PPP5C, PGK1, PPP1R15A, SNRNP25, POLR3K, TFAP4, KDM6A, TRIP12, FBXO36, ZNF738, RFX3, DNAAF8, ANKS3, YARS1, S100PBP, ZNF627, SLC27A1, YPEL5, CGRRF1,
PXMP2, POLE, C9orf85, ABHD17B, ZNF85, NFIA, ANKMY1, POU3F3, MTRNR2L2, ZNF613, ZNF486, KCTD2, ATP5PD, OGT, ZNF789, EIF2B2, ATXN2L, RBPJ, ARAF, NUDC, LYPLAL1, GLRA3, PAIP2B, TUBG1, RETREG3,
LOC114841035, FKBP2, AGRN, SIRT4, TNRC18, CALR, DMBX1, SNCB, EIF4E1B, WDR74, MIIP, IRS2, RPS6KB2, MAGI1, TMBIM1, CHCHD3, BAHCC1, ADORA2B, MEIS2, ITGB1BP1, CPSF3, WDR6, GOT1, POGZ, PIH1D1

Factor: PBX3 (PBX homeobox 3)
